cell differentiation involved in embryonic placenta development (GO:0060706)
Mus musculus, miEAA, GO Annotations indirect mature

microRNAs (13):
mmu-miR-141-3p, mmu-miR-15a-5p, mmu-miR-1903, mmu-miR-1948-3p, mmu-miR-297a-5p, mmu-miR-29a-3p, mmu-miR-29b-3p, mmu-miR-3059-5p, mmu-miR-34b-5p, mmu-miR-491-5p, mmu-miR-5129-5p, mmu-miR-590-3p, mmu-miR-669n
